# DNAH3

Organism: Homo sapiens
Source: Harmonizome dataset Pathway Commons Protein-Protein Interactions
Set type: interacting protein
Association: protein-protein associations from low-throughput or high-throughput protein-protein interaction data
Measurement: association by data aggregation

dynein, axonemal, heavy chain 3.  (NCBI Entrez Gene Database, 55567)

Genes (119):
- ACACA (acetyl-CoA carboxylase alpha)
- ACTA1 (actin alpha 1, skeletal muscle)
- ACTB (actin beta)
- ACTBL2 (actin beta like 2)
- ANXA2 (annexin A2)
- APLP1 (amyloid beta precursor like protein 1)
- ARHGAP32 (Rho GTPase activating protein 32)
- ARPC5 (actin related protein 2/3 complex subunit 5)
- ARR3 (arrestin 3)
- ARRB1 (arrestin beta 1)
- ARRB2 (arrestin beta 2)
- BACH2 (BACH transcriptional regulator 2)
- CALD1 (caldesmon 1)
- CALM1 (calmodulin 1)
- CFL1 (cofilin 1)
- CLTA (clathrin light chain A)
- CLTC (clathrin heavy chain)
- CPNE8 (copine 8)
- CSN2 (casein beta)
- CTTN (cortactin)
- DGKE (diacylglycerol kinase epsilon)
- DGKG (diacylglycerol kinase gamma)
- DGKH (diacylglycerol kinase eta)
- DGKZ (diacylglycerol kinase zeta)
- DHRS2 (dehydrogenase/reductase 2)
- DMD (dystrophin)
- DPY30 (dpy-30 histone methyltransferase complex regulatory subunit)
- EEF1A2 (eukaryotic translation elongation factor 1 alpha 2)
- EIF3I (eukaryotic translation initiation factor 3 subunit I)
- EIF4B (eukaryotic translation initiation factor 4B)
- FASN (fatty acid synthase)
- FLNA (filamin A)
- G3BP1 (G3BP stress granule assembly factor 1)
- GSN (gelsolin)
- H1-10 (H1.10 linker histone)
- H1-2 (H1.2 linker histone, cluster member)
- H2AC13 (H2A clustered histone 13)
- H2AX (H2A.X variant histone)
- H2BC17 (H2B clustered histone 17)
- H4C6 (H4 clustered histone 6)
- HDLBP (high density lipoprotein binding protein)
- HNRNPA1 (heterogeneous nuclear ribonucleoprotein A1)
- HNRNPH1 (heterogeneous nuclear ribonucleoprotein H1)
- HNRNPU (heterogeneous nuclear ribonucleoprotein U)
- HSPA1B (heat shock protein family A (Hsp70) member 1B)
- HSPA5 (heat shock protein family A (Hsp70) member 5)
- HSPA7 (heat shock protein family A (Hsp70) member 7 (pseudogene))
- HSPA8 (heat shock protein family A (Hsp70) member 8)
- HSPA9 (heat shock protein family A (Hsp70) member 9)
- INA (internexin neuronal intermediate filament protein alpha)
- KCTD3 (potassium channel tetramerization domain containing 3)
- KIF2C (kinesin family member 2C)
- KIF3A (kinesin family member 3A)
- KTN1 (kinectin 1)
- LIMA1 (LIM domain and actin binding 1)
- MAP3K1 (mitogen-activated protein kinase kinase kinase 1)
- MPRIP (myosin phosphatase Rho interacting protein)
- MYH9 (myosin heavy chain 9)
- MYL6 (myosin light chain 6)
- MYO1C (myosin IC)
- NDUFS1 (NADH:ubiquinone oxidoreductase core subunit S1)
- NOLC1 (nucleolar and coiled-body phosphoprotein 1)
- NOP10 (NOP10 ribonucleoprotein)
- NPM1 (nucleophosmin 1)
- NUCLEOLIN (nucleolin multifunctional protein)
- PIK3C2A (phosphatidylinositol-4-phosphate 3-kinase catalytic subunit type 2 alpha)
- PIK3R2 (phosphoinositide-3-kinase regulatory subunit 2)
- PKM (pyruvate kinase M1/2)
- PLA1A (phospholipase A1 member A)
- POLR1A (RNA polymerase I subunit A)
- POLR1C (RNA polymerase I and III subunit C)
- POLR1E (RNA polymerase I subunit E)
- POLR1G (RNA polymerase I subunit G)
- POLR2E (RNA polymerase II, I and III subunit E)
- POTEKP (POTE ankyrin domain family member K, pseudogene)
- PPIA (peptidylprolyl isomerase A)
- PPM1A (protein phosphatase, Mg2+/Mn2+ dependent 1A)
- PPM1B (protein phosphatase, Mg2+/Mn2+ dependent 1B)
- PRMT5 (protein arginine methyltransferase 5)
- PTCH2 (patched 2)
- PXN (paxillin)
- RBM10 (RNA binding motif protein 10)
- RGS3 (regulator of G protein signaling 3)
- ROCK1 (Rho associated coiled-coil containing protein kinase 1)
- RPL22 (ribosomal protein L22)
- RPL3 (ribosomal protein L3)
- RPL6 (ribosomal protein L6)
- RPL7A (ribosomal protein L7a)
- RPS2 (ribosomal protein S2)
- RPS8 (ribosomal protein S8)
- S100A9 (S100 calcium binding protein A9)
- SAG (S-antigen visual arrestin)
- SCYL2 (SCY1 like pseudokinase 2)
- SF3B2 (splicing factor 3b subunit 2)
- SNRPD1 (small nuclear ribonucleoprotein D1 polypeptide)
- SPIN1 (spindlin 1)
- STK38 (serine/threonine kinase 38)
- STK38L (serine/threonine kinase 38 like)
- STXBP5 (syntaxin binding protein 5)
- TCOF1 (treacle ribosome biogenesis factor 1)
- THRAP3 (thyroid hormone receptor associated protein 3)
- TMOD3 (tropomodulin 3)
- TMPO (thymopoietin)
- TTN (titin)
- TUBA1C (tubulin alpha 1c)
- TUBA3C (tubulin alpha 3c)
- TUBA4A (tubulin alpha 4a)
- TUBB (tubulin beta class I)
- UBA52 (ubiquitin A-52 residue ribosomal protein fusion product 1)
- UBB (ubiquitin B)
- USP24 (ubiquitin specific peptidase 24)
- VIM (vimentin)
- WDR77 (WD repeat domain 77)
- XRCC5 (X-ray repair cross complementing 5)
- YES1 (YES proto-oncogene 1, Src family tyrosine kinase)
- YWHAB (tyrosine 3-monooxygenase/tryptophan 5-monooxygenase activation protein beta)
- YWHAG (tyrosine 3-monooxygenase/tryptophan 5-monooxygenase activation protein gamma)
- ZRANB2 (zinc finger RANBP2-type containing 2)
- ZYX (zyxin)

Link: http://www.ncbi.nlm.nih.gov/gene/55567
